Gene set: Platelet-type Bleeding Disorder
Species: Homo sapiens
Database: Enrichr library GeDiPNet 2023
Set type: genes associated with a disease
Resource: http://gedipnet.bicnirrh.res.in/

Genes (22):
- ABCG5 (ATP binding cassette subfamily G member 5)
- ABCG8 (ATP binding cassette subfamily G member 8)
- ACTB (actin beta)
- ACTN1 (actinin alpha 1)
- AP3D1 (adaptor related protein complex 3 subunit delta 1)
- ARPC1B (actin related protein 2/3 complex subunit 1B)
- CD36 (CD36 molecule (CD36 blood group))
- CDC42 (cell division cycle 42)
- FERMT3 (FERM domain containing kindlin 3)
- FYB1 (FYN binding protein 1)
- KDSR (3-ketodihydrosphingosine reductase)
- MED12L (mediator complex subunit 12L)
- MPIG6B (megakaryocyte and platelet inhibitory receptor G6b)
- P2RY12 (purinergic receptor P2Y12)
- PLA2G4A (phospholipase A2 group IVA)
- PRKACG (protein kinase cAMP-activated catalytic subunit gamma)
- RASGRP2 (RAS guanyl releasing protein 2)
- RNU4ATAC (RNA, U4atac small nuclear)
- SLFN14 (schlafen family member 14)
- SRC (SRC proto-oncogene, non-receptor tyrosine kinase)
- TBXA2R (thromboxane A2 receptor)
- TPM4 (tropomyosin 4)
